Organism: Schizosaccharomyces pombe
Source: PomBase single-locus phenotype annotations

Genes whose perturbation gives this phenotype (2):
- cut2 (securin cut2): cut2delta (deletion, cell growth assay) PMID:8978688
- pol1 (DNA-directed DNA polymerase alpha catalytic subunit POL1): pol1delta (deletion, microscopy) PMID:8537450

Phenotype: inviable after spore germination, single or double cell division, arrest with septated mononucleate cell
A phenotype in which a spore germinates to produce a cell of normal morphology that undergoes one or two rounds of cell division, and all cells produced arrest the cell cycle with a septum and a nucleus in one compartment, and then die.
Identifier: FYPO:0003784
Synonyms: inviable after spore germination, single or double cell division, arrest with septated cell and single nucleus; inviable following spore germination, single or double cell division, arrest with septated mononucleate cell; inviable germinated spore, single or double cell division, arrest with septated mononucleate cell; lethal after spore germination, single or double cell division, arrest with septated mononucleate cell
Parent terms: is a inviable septated mononucleate vegetative cell; is a inviable after spore germination, single or double cell division, arrest with single nucleus
